Compound: PD089388
Species: Homo sapiens
Database: Probes & Drugs

Targets (5):
- SLC6A4 (solute carrier family 6 member 4): cellular pActivity 8.1
- SLC6A2 (solute carrier family 6 member 2): cellular pActivity 7.0
- KCNH2 (potassium voltage-gated channel subfamily H member 2): biochemical pActivity 4.8
- SLC6A3 (solute carrier family 6 member 3): cellular pActivity 5.31
- CYP2D6 (cytochrome P450 family 2 subfamily D member 6 (gene/pseudogene)): biochemical pActivity 4.92
